# regulation of blood circulation

Organism: Rattus norvegicus
Source: Gene Ontology annotations
Aspect: biological process
Evidence codes: IEA electronic annotation; IMP mutant phenotype; ISO sequence orthology

Any process that modulates the frequency, rate or extent of blood circulation.

Genes annotated directly (2):
- Trpa1 (transient receptor potential cation channel, subfamily A, member 1): involved in, IMP PMID:22133672
- Zmpste24 (zinc metallopeptidase STE24): acts upstream of or within, ISO

Genes annotated directly: involved in, IEA (7):
Ace Ace3 Gja1 Nos1 Smtn Smtnl1 Smtnl2

Further genes annotated to more specific terms (295):
Abcc9, Abl1, Ace2, Ada, Adcy10, Add3, Adm, Adm2, Adora1, Adra1a, Adra1b, Adra1d, Adra2a, Adra2b, Adra2c, Adrb1, Adrb2, Adrb3, Ager, Agrn, Agt, Agtr1a, Agtr1b, Agtr2, Ahr,
Akap6, Akap9, Akt1, Alox5, Ank2, Apela, Apln, App, Arhgap42, Asic2, Asph, Atp1a1, Atp1a2, Atp1b1, Atp2a1, Atp2a2, Atp2b1, Atp2b4, Atp5pf, Avp, Avpr1a, Avpr1b, Avpr2, Bin1, Bmp10,
Bmpr2, C3, Cacna1b, Cacna1c, Cacna1d, Cacna1e, Cacna1g, Cacna1h, Cacna2d1, Cacnb2, Calca, Calhm5, Calm1, Calm2, Calm3, Camk2d, Cartpt, Casq2, Casr, Cav1, Cav3, Ccn2, Cd38, Chga, Chrm2,
Chrm3, Chrna7, Clic2, Crhr2, Csrp3, Ctnna3, Cx3cl1, Cxadr, Cysltr1, Dbh, Dlg1, Dmd, Dmpk, Dock4, Dock5, Drd1, Drd2, Dsc2, Dsg2, Dsp, Dusp5, Edn1, Edn2, Edn3, Ednra,
Ednrb, Egfr, Ehd3, Epas1, F2r, F2rl1, Faah, Ffar3, Fga, Fgb, Fgf13, Fgg, Fkbp1a, Fkbp1b, Fxyd1, Gaa, Gata4, Gch1, Ghrl, Gja5, Gjc1, Gjd3, Glp1r, Glrx3, Gnao1,
Gpd1l, Grk2, Gsk3a, Gstm2, Gstm7, Gsto1, Hbegf, Hcn4, Hdac4, Hey2, Hif1a, Hmgcr, Hopx, Hrc, Hrh1, Hrh2, Hsp90aa1, Hspa1a, Hspa1b, Htr1a, Htr2a, Htr2c, Htr7, Icam1, Ifng,
Irx5, Isl1, Itga4, Itga9, Itgb1, Jup, Kcna5, Kcnd3, Kcne1, Kcne2, Kcne3, Kcne4, Kcne5, Kcnh2, Kcnh6, Kcnj2, Kcnj5, Kcnj8, Kcnn2, Kcnq1, Klk1c9, Lep, Map2k1, Mc3r, Mdm2,
Mdm4, Mgll, Mir1, Mir133a1, Mir19a, Mir1a-1, Mir200c, Mir208a, Mir21, Mir30e, Mir328, Mir448, Mir92a1, Mir92a2, Mmp2, mt-Co1, mt-Co2, Mtnr1b, Mybpc3, Myh6, Myh7, Myh7b, Myl2, Myl3, Myl4,
Mylk, Nkx2-5, Nmu, Nos1ap, Nos3, Npff, Nppa, Npy1r, Nup155, Oxgr1, Oxt, Oxtr, P2rx1, P2rx4, Pde4b, Pde4d, Pde5a, Pebp1, Per2, Pik3r1, Pkp2, Pln, Pmch, Popdc1, Popdc2,
Prkca, Prkcq, Ptger2, Ptger3, Ptgs1, Ptgs2, Ptpn1, Rangrf, Rbfox2, Rgs2, Rgs4, Rhoa, Rnf207, Rnls, Rrad, Ryr2, S100a1, Scn10a, Scn1b, Scn2b, Scn3b, Scn4b, Scn5a, Sema3a, Shc1,
Shox2, Sirt1, Slc1a1, Slc4a3, Slc8a1, Slc9a1, Smad7, Snta1, Sp4, Sptbn4, Src, Srebf1, Sri, Stc1, Stub1, Sumo1, Svep1, Tac1, Tacr1, Tacr3, Tbx5, Tbxa2r, Tbxas1, Tgfb2, Th,
Thra, Thrb, Tmem161b, Tmem38a, Tmem38b, Tmem65, Tnf, Tnni3, Tnni3k, Tnnt2, Tpm1, Trdn, Trpm4, Trpv1, Ucn, Uts2, Uts2r, Wdr35, Zc3h12a, Zdhhc21

Identifier: GO:1903522
Parent terms: is a regulation of system process
Regulates: regulates blood circulation
Child terms with annotated genes: regulation of heart contraction (218); regulation of vasoconstriction (103); regulation of cerebral blood circulation (1); negative regulation of blood circulation (29); positive regulation of blood circulation (50); regulation of gastric mucosal blood circulation (3)
